# decreased width of the pre-chordal neural plate

Organism: Xenopus laevis
Source: Xenbase phenotype annotations

skinny or decreased width of the pre-chordal neural plate.

Genes whose perturbation gives this phenotype (2):
- atp6v0c.L (ATPase, H+ transporting, lysosomal 16kDa, V0 subunit c L homeolog): mRNA injection PMID:21761475
- atp6v0c.S (ATPase, H+ transporting, lysosomal 16kDa, V0 subunit c S homeolog): mRNA injection PMID:21761475

Identifier: XPO:0103830
Synonyms: skinny pre-chordal neural plate
